Organism: Homo sapiens
Source: Harmonizome dataset Pathway Commons Protein-Protein Interactions
Set type: interacting protein
Association: protein-protein associations from low-throughput or high-throughput protein-protein interaction data
Measurement: association by data aggregation

Genes (1):
- UBC (ubiquitin C)

Gene list: SLC25A16
solute carrier family 25 (mitochondrial carrier), member 16. This gene encodes a protein that contains three tandemly repeated mitochondrial carrier protein domains. The encoded protein is localized in the inner membrane and facilitates the rapid transport and exchange of molecules between the cytosol and the mitochondrial matrix space. This gene has a possible role in Graves' disease. [provided by RefSeq, Jul 2008] (NCBI Entrez Gene Database, 8034)
Link: http://www.ncbi.nlm.nih.gov/gene/8034
